Organism: Rattus norvegicus
Source: Alliance of Genome Resources disease annotations
Evidence codes: IEA electronic annotation

Associated genes (1):
- Pomt2 (protein-O-mannosyltransferase 2): implicated via orthology, IEA based on POMT2 (Hsa)

Disease: autosomal recessive limb-girdle muscular dystrophy type 2N
An autosomal recessive limb-girdle muscular dystrophy that has material basis in homozygous or compound heterozygous mutation in the POMT2 gene on chromosome 14q24.3.
Identifier: DOID:0110298
Synonyms: LGMD2N; LGMDR14; limb-girdle muscular dystrophy, autosomal recessive 14; limb-girdle muscular dystrophy-dystroglycanopathy, POMT2-related; limb-girdle muscular dystrophy-dystroglycanopathy, type C2; limb-girdle muscular dystrophy, type 2N
Parent terms: is a autosomal recessive limb-girdle muscular dystrophy
